Organism: Pseudomonas aeruginosa PAO1
Source: iModulonDB, dataset precise364
Method: independent component analysis of an RNA expression compendium
Expression variance explained: 0.94%

Member genes:
- PA0050: hypothetical protein
- mexB (PA0426): multidrug resistance protein MexB [Defense mechanisms]
- oprM (PA0427): outer membrane protein OprM [Cell wall/membrane/envelope biogenesis]
- PA1137: oxidoreductase [Energy production and conversion]
- PA1202: hydrolase [Secondary metabolites biosynthesis, transport, and catabolism]
- PA2018: multidrug efflux protein [Intracellular trafficking, secretion, and vesicular transport]
- dsbG (PA2476): thiol:disulfide interchange protein DsbG [Post-translational modification, protein turnover,and chaperones]
- PA2477: thiol:disulfide interchange protein [Energy production and conversion]
- PA2478: thiol:disulfide interchange protein DsbD [Energy production and conversion]
- PA2481: hypothetical protein [Energy production and conversion]
- PA2482: cytochrome C [Energy production and conversion]
- PA2483: hypothetical protein [Energy production and conversion]
- PA2484: hypothetical protein [Transcription]
- PA2485: hypothetical protein
- PA2486: hypothetical protein
- PA2487: hypothetical protein
- PA2488: transcriptional regulator [Transcription]
- PA2489: transcriptional regulator [Transcription]
- PA2490: hypothetical protein [Carbohydrate transport and metabolism]
- mexS (PA2491): oxidoreductase [Energy production and conversion]
- mexT (PA2492): transcriptional regulator MexT [Transcription]
- mexE (PA2493): resistance-nodulation-cell division (RND) multidrug efflux membrane fusion protein MexE [Cell wall/membrane/envelope biogenesis]
- mexF (PA2494): resistance-nodulation-cell division (RND) multidrug efflux transporter MexF [Intracellular trafficking, secretion, and vesicular transport]
- oprN (PA2495): multidrug efflux outer membrane protein OprN [Cell wall/membrane/envelope biogenesis]
- PA2506: hypothetical protein
- truA (PA3114): tRNA pseudouridine synthase A [Translation, ribosomal structure and biogenesis]
- PA3518: hypothetical protein [Coenzyme transport and metabolism]
- mexD (PA4598): resistance-nodulation-cell division (RND) multidrug efflux transporter MexD [Intracellular trafficking, secretion, and vesicular transport]

iModulon: Uncharacterized-5 iModulon
Category: Uncharacterized
